GO term: regulation of synapse assembly
Species: Xenopus tropicalis
Database: Gene Ontology annotations
Description: Any process that modulates the frequency, rate or extent of synapse assembly, the aggregation, arrangement and bonding together of a set of components to form a synapse.
Identifier: GO:0051963
Synonyms: regulation of synapse biogenesis; regulation of synaptogenesis
Parent terms: is a regulation of synapse organization; is a regulation of cell junction assembly
Regulates: regulates synapse assembly
Child terms with annotated genes: regulation of synaptic assembly at neuromuscular junction (4); negative regulation of synapse assembly (1); positive regulation of synapse assembly (22); regulation of postsynapse assembly (2); regulation of excitatory synapse assembly (3); regulation of presynapse assembly (1)
Aspect: biological process
Evidence codes: IBA biological aspect of ancestor; IEA electronic annotation

Genes annotated directly (2):
- grid1 (glutamate receptor, ionotropic, delta 1): acts upstream of or within, IEA
- grid2 (glutamate receptor, ionotropic, delta 2): acts upstream of or within, IEA

Genes annotated directly: involved in, IBA (8):
ntm, arhgap4, srgap1, sdc2, ccdc141, negr1, opcml, rad18

Further genes annotated to more specific terms (30):
- amigo1 (adhesion molecule with Ig-like domain 1)
- amigo2 (adhesion molecule with Ig-like domain 2)
- amigo3 (adhesion molecule with Ig-like domain 3)
- arhgap32 (Rho GTPase activating protein 32)
- arhgap33 (Rho GTPase activating protein 33)
- caskin1 (CASK interacting protein 1)
- clstn1 (calsyntenin 1)
- clstn2 (calsyntenin 2)
- clstn3 (calsyntenin 3)
- gp5 (glycoprotein V platelet)
- lin7a (lin-7 homolog A)
- lin7b (lin-7 homolog B)
- lrrc15 (leucine rich repeat containing 15 gene 1)
- lrrc24 (leucine rich repeat containing 24)
- lrrc4b (leucine rich repeat containing 4B)
- lrrtm1 (leucine rich repeat transmembrane neuronal 1)
- lrrtm4 (leucine rich repeat transmembrane neuronal 4)
- mycbp2 (MYC binding protein 2, E3 ubiquitin protein ligase)
- pdzd11 (PDZ domain containing 11)
- ptpn13 (protein tyrosine phosphatase non-receptor type 13)
- rtn4rl1 (reticulon 4 receptor-like 1)
- rtn4rl2 (reticulon 4 receptor like 2)
- slitrk1 (SLIT and NTRK like family member 1)
- slitrk2 (SLIT and NTRK like family member 2)
- slitrk3 (SLIT and NTRK like family member 3)
- slitrk4 (SLIT and NTRK like family member 4)
- slitrk5 (SLIT and NTRK like family member 5)
- slitrk6 (SLIT and NTRK like family member 6)
- srpx2 (sushi-repeat containing protein X-linked 2)
- syndig1 (synapse differentiation inducing 1)
